# quinol-cytochrome-c reductase activity

Organism: Sus scrofa
Source: Gene Ontology annotations
Aspect: molecular function
Evidence codes: IBA biological aspect of ancestor; IDA direct assay; IEA electronic annotation

Enables the transfer of a solute or solutes from one side of a membrane to the other according to the reaction: a quinol + 2 Fe(III)-cytochrome c = a quinone + 2 Fe(II)-cytochrome c + 2 H+(out).

Genes annotated directly (3):
- CYTB (cytochrome b): enables, IDA PMID:22690928; IEA
- CYC1 (cytochrome c1): enables, IBA
- UQCRFS1 (ubiquinol-cytochrome c reductase, Rieske iron-sulfur polypeptide 1): enables, IEA

Identifier: GO:0008121
Parent terms: is a electron transfer activity; is a proton transmembrane transporter activity; is a oxidoreduction-driven active transmembrane transporter activity; is a oxidoreductase activity, acting on diphenols and related substances as donors; is a active monoatomic ion transmembrane transporter activity
